GO term: histone H2AK5 acetyltransferase activity
Species: Macaca mulatta
Database: Gene Ontology annotations
Description: Catalysis of the reaction: acetyl-CoA + histone H2A L-lysine (position 5) = CoA + histone H2A N6-acetyl-L-lysine (position 5).
Identifier: GO:0043999
Synonyms: histone acetylase activity (H2A-K5 specific); histone acetyltransferase activity (H2A-K5 specific); histone H2A-K5 acetyltransferase activity; histone lysine N-acetyltransferase activity (H2A-K5 specific)
Parent terms: is a histone H2A acetyltransferase activity
Aspect: molecular function
Evidence codes: IEA electronic annotation

Genes annotated directly (1):
- KAT5 (lysine acetyltransferase 5): enables, IEA
